Gene list: Ruptured Appendicitis
Species: Homo sapiens
Database: Harmonizome dataset DisGeNET Gene-Disease Associations
Link: https://www.disgenet.org/browser/0/1/0/C0854119
Set type: disease
Association: gene-disease associations curated from genetic association studies
Measurement: genetic association by data aggregation from genome-wide association and other genetic association studies

Genes (9):
- HMGB1 (high mobility group box 1)
- ACCS (1-aminocyclopropane-1-carboxylate synthase homolog (inactive))
- IL10 (interleukin 10)
- PLA2G15 (phospholipase A2 group XV)
- CRP (C-reactive protein)
- PLAU (plasminogen activator, urokinase)
- IFNG (interferon gamma)
- ACSS2 (acyl-CoA synthetase short chain family member 2)
- SERPINE1 (serpin family E member 1)
